Set: GOCC_U7_SNRNP
Species: Mus musculus
Database: MSigDB 2026.2.Mm, GO cellular component
Description: U7 snRNP
Exact source: GO:0005683

Members (7):
Snrpb, Lsm11, Lsm10, Snrpf, Snrpe, Snrpd3, Snrpg
